Organism: Danio rerio
Source: Alliance of Genome Resources disease annotations
Evidence codes: IEA electronic annotation; TAS traceable author statement

Associated genes (3):
- mpv17 (mitochondrial inner membrane protein MPV17): implicated, TAS (a9) PMID:30833296 | implicated via orthology, IEA based on Mpv17 (Dme)
- slc25a10b (solute carrier family 25 member 10b): implicated via orthology, IEA based on DIC1 (Sce)
- twnk (twinkle mtDNA helicase): implicated via orthology, IEA based on Twnk (Mmu)

Further genes annotated to more specific terms (28):
- agk (acylglycerol kinase)
- aqp4 (aquaporin 4)
- dguok (deoxyguanosine kinase)
- fbxl4 (F-box and leucine rich repeat protein 4)
- guk1a (guanylate kinase 1a)
- guk1b (guanylate kinase 1b)
- lig3 (DNA ligase 3)
- mgme1 (mitochondrial genome maintenance exonuclease 1)
- mpv17l2 (MPV17 mitochondrial inner membrane protein like 2)
- mrm2 (mitochondrial rRNA methyltransferase 2)
- msto1 (misato mitochondrial distribution and morphology regulator 1)
- opa1 (OPA1 mitochondrial dynamin like GTPase)
- polg (polymerase (DNA directed), gamma)
- polg2 (polymerase (DNA directed), gamma 2, accessory subunit)
- rrm2b (ribonucleotide reductase M2 b)
- si:ch211-120k19.1 (si:ch211-120k19.1)
- si:dkey-251i10.1 (si:dkey-251i10.1)
- slc25a10a (solute carrier family 25 member 10a)
- slc25a21 (solute carrier family 25 member 21)
- slc25a4 (solute carrier family 25 member 4)
- slc25a5 (solute carrier family 25 member 5)
- slc25a6 (solute carrier family 25 member 6)
- sucla2 (succinate-CoA ligase ADP-forming subunit beta)
- suclg1 (succinate-CoA ligase GDP/ADP-forming subunit alph)
- tfam (transcription factor A, mitochondrial)
- timm29 (translocase of inner mitochondrial membrane 29)
- tk2 (thymidine kinase 2)
- tymp (thymidine phosphorylase)

Disease: mitochondrial DNA depletion syndrome
A mitochondrial metabolism disease that is characterized by significant reduction in mitochondrial DNA in affected tissues, resulting in impaired mtDNA-encoded protein synthesis and energy production in the affected tissues and organs.
Identifier: DOID:0070329
Synonyms: mitochondrial DNA depletion syndromes; mtDNA depletion syndrome
Parent terms: is a mitochondrial metabolism disease
Child terms with annotated genes: mitochondrial DNA depletion syndrome-21 (2); mitochondrial DNA depletion syndrome 16 (1); mitochondrial DNA depletion syndrome 16B (1); mitochondrial DNA depletion syndrome 17 (1); mitochondrial DNA depletion syndrome 18 (1); mitochondrial DNA depletion syndrome 19 (2); mitochondrial DNA depletion syndrome 20 (1); mitochondrial myopathy and ataxia (1); mitochondrial DNA depletion syndrome 3 (4); Alpers-Huttenlocher syndrome (2); mitochondrial DNA depletion syndrome 5 (1); mitochondrial DNA depletion syndrome 6 (3); mitochondrial DNA depletion syndrome 9 (1); mitochondrial DNA depletion syndrome 11 (1); mitochondrial DNA depletion syndrome 12a (1); mitochondrial DNA depletion syndrome 13 (1); Sengers syndrome (6); mitochondrial DNA depletion syndrome 12b (4); mitochondrial DNA depletion syndrome 14 (1); mitochondrial DNA depletion syndrome 15 (1); Mitochondrial DNA Depletion Syndrome, MNGIE Type (4); Mitochondrial DNA Depletion Syndrome, Myopathic Form (1); Mitochondrial DNA Depletion Syndrome, Hepatocerebral Form, Autosomal Recessive (1)
